Organism: Drosophila melanogaster
Source: FlyBase phenotype annotations (phenotypic class, or the anatomical structure affected)

Genes whose perturbation gives this phenotype (1):
- nub (nubbin): nub<2> PMID:17220884

Phenotype: antennal lobe glomerulus VM5
Ventro-medial glomerulus of the adult antennal lobe. It lies ventromedial to glomerulus VA6 and dorsolateral to glomerulus VM2.
Identifier: FBbt:00003949
Synonyms: antennal glomerulus VM5
Parent terms: is a adult antennal lobe glomerulus
Child terms with annotated genes: antennal lobe glomerulus VM5v (1)
